Secondary haemophagocytic lymphohistiocytosis
Homo sapiens, DisGeNET, all sources

UMLS: C4054044
Class: Disease or Syndrome

Score below 0.1, mostly text-mined (9):
- IFNG (interferon gamma)
- ADA (adenosine deaminase)
- EZH2 (enhancer of zeste 2 polycomb repressive complex 2 subunit)
- IL1RN (interleukin 1 receptor antagonist)
- IL18 (interleukin 18)
- MAS1 (MAS1 proto-oncogene, G protein-coupled receptor)
- STAT1 (signal transducer and activator of transcription 1)
- TNF (tumor necrosis factor)
- TMEM201 (transmembrane protein 201)
